# serine racemase activity

Organism: Bos taurus
Source: Gene Ontology annotations
Aspect: molecular function
Evidence codes: IBA biological aspect of ancestor; IEA electronic annotation; ISS sequence or structural similarity

Catalysis of the reaction: L-serine = D-serine.

Genes annotated directly (1):
- SRR (serine racemase): enables, IEA; ISS; IBA

Identifier: GO:0030378
Parent terms: is a amino-acid racemase activity
